Organism: Rattus norvegicus
Source: Rat Genome Database disease ontology annotations
Evidence codes: ISO sequence orthology; ISS sequence or structural similarity

Genes annotated directly (39):
- Zmym2 (zinc finger MYM-type containing 2): ISO from ClinVar PMID:25741868
- Nek8 (NIMA-related kinase 8): ISO from ClinVar PMID:25741868
- Frem1 (Fras1 related extracellular matrix 1): ISO from ClinVar PMID:25741868
- Gdf6 (growth differentiation factor 6): ISO from ClinVar PMID:18425797
- Tbc1d1 (TBC1 domain family member 1): ISO from ClinVar PMID:25741868
- Fat4 (FAT atypical cadherin 4): ISO from ClinVar PMID:25741868
- Bmp4 (bone morphogenetic protein 4): susceptibility, ISO PMID:24131739
- Lifr (LIF receptor subunit alpha): ISO from ClinVar PMID:26627873; ISS from MouseDO
- Vdr (vitamin D receptor): ISO from ClinVar PMID:25741868
- Greb1l (GREB1 like retinoic acid receptor coactivator): ISO from ClinVar PMID:25741868
- Tfap2a (transcription factor AP-2 alpha): ISO from ClinVar PMID:21204207
- Hspa1b (heat shock protein family A (Hsp70) member 1B): ISO PMID:20692469
- Med13l (mediator complex subunit 13L): ISO from ClinVar
- Tmem67 (transmembrane protein 67): ISO from ClinVar PMID:20232449
- Slit2 (slit guidance ligand 2): ISO from ClinVar PMID:26026792
- Tbx6 (T-box transcription factor 6): ISO from CTD PMID:30578417
- Gabrg2 (gamma-aminobutyric acid type A receptor subunit gamma 2): ISO from ClinVar PMID:25741868
- Cdon (cell adhesion associated, oncogene regulated): ISO from ClinVar
- Scaf4 (SR-related CTD-associated factor 4): ISO from ClinVar
- Actg1 (actin, gamma 1): ISO from ClinVar PMID:13680526
- Eya1 (EYA transcriptional coactivator and phosphatase 1): ISO from ClinVar PMID:16813606
- Slc6a8 (solute carrier family 6 member 8): ISO from ClinVar PMID:16738945
- Srgap1 (SLIT-ROBO Rho GTPase activating protein 1): ISO from ClinVar PMID:25741868
- Tbx5 (T-box transcription factor 5): ISO from ClinVar PMID:16183809
- Kansl1 (KAT8 regulatory NSL complex subunit 1): ISO from ClinVar PMID:24056718
- Pkd2 (polycystin 2, transient receptor potential cation channel): ISO from ClinVar PMID:25741868
- Robo2 (roundabout guidance receptor 2): ISO from ClinVar PMID:17357069
- Tshz3 (teashirt zinc finger homeobox 3): ISO from ClinVar PMID:25741868
- Ep300 (EP300 lysine acetyltransferase): ISO from ClinVar PMID:25741868
- Trps1 (transcriptional repressor GATA binding 1): ISO from ClinVar PMID:11112658
- Zng1a (Zn regulated GTPase metalloprotein activator 1A): ISS from MouseDO
- Col4a1 (collagen type IV alpha 1 chain): ISO from ClinVar PMID:25741868
- Hspa1a (heat shock protein family A (Hsp70) member 1A): ISO PMID:20692469
- Setd2 (SET domain containing 2, histone lysine methyltransferase): ISO from ClinVar PMID:25741868
- Dchs1 (dachsous cadherin-related 1): ISO from ClinVar PMID:25741868
- Mks1 (MKS transition zone complex subunit 1): ISO from ClinVar PMID:25741868
- Gata3 (GATA binding protein 3): ISO from ClinVar PMID:25741868
- Pkd1 (polycystin 1, transient receptor potential channel interacting): ISO from ClinVar PMID:25741868
- Dnhd1 (dynein heavy chain domain 1): ISO from ClinVar PMID:25741868

Further genes annotated to more specific terms (14):
- Bmp7 (bone morphogenetic protein 7)
- Celsr3 (cadherin, EGF LAG seven-pass G-type receptor 3)
- Chrna3 (cholinergic receptor nicotinic alpha 3 subunit)
- Dstyk (dual serine/threonine and tyrosine protein kinase)
- Igdcc4 (immunoglobulin superfamily, DCC subclass, member 4)
- Man2b1 (mannosidase, alpha, class 2B, member 1)
- Mmp9 (matrix metallopeptidase 9)
- Nrip1 (nuclear receptor interacting protein 1)
- Pax2 (paired box 2)
- Rnf135 (ring finger protein 135)
- Sptbn4 (spectrin, beta, non-erythrocytic 4)
- Tbl1x (transducin (beta)-like 1 X-linked)
- Tbx18 (T-box transcription factor 18)
- Timp1 (TIMP metallopeptidase inhibitor 1)

Disease: congenital anomalies of the kidney and urinary tract
A urinary system disease characterized by structural malformations in the kidney and/or urinary tract containing vesicoureteral reflux.
Identifier: DOID:0080205
Synonyms: CAKUT; congenital anomalies of kidney and urinary tract; CONGENITAL ANOMALY OF KIDNEY AND URINARY TRACT; MCDK; multicystic kidney dysplasia; non-syndromic renal or urinary tract malformation
Parent terms: is a kidney disease; is a vesicoureteral reflux
Child terms with annotated genes: congenital anomalies of the kidney and urinary tract 3 (1); congenital anomalies of the kidney and urinary tract 1 (4); congenital anomalies of the kidney and urinary tract 2 (4); renal coloboma syndrome (1); ureteropelvic junction obstruction (10); BLADDER DYSFUNCTION, AUTONOMIC, WITH IMPAIRED PUPILLARY REFLEX AND SECONDARY CAKUT (1)
